# negative regulation of photoreceptor cell differentiation (GO:0046533)

Organism: Homo sapiens
Source: miEAA, GO Annotations indirect mature

microRNAs (67):
- hsa-let-7a-3p
- hsa-let-7b-3p
- hsa-let-7b-5p
- hsa-let-7f-1-3p
- hsa-let-7f-2-3p
- hsa-miR-1-3p
- hsa-miR-101-3p
- hsa-miR-101-5p
- hsa-miR-105-5p
- hsa-miR-10b-5p
- hsa-miR-1185-1-3p
- hsa-miR-1185-2-3p
- hsa-miR-124-3p
- hsa-miR-1247-5p
- hsa-miR-1249-5p
- hsa-miR-1296-5p
- hsa-miR-1323
- hsa-miR-136-5p
- hsa-miR-138-5p
- hsa-miR-140-5p
- hsa-miR-145-5p
- hsa-miR-193b-3p
- hsa-miR-194-3p
- hsa-miR-199a-5p
- hsa-miR-206
- hsa-miR-300
- hsa-miR-3194-3p
- hsa-miR-324-3p
- hsa-miR-329-3p
- hsa-miR-331-3p
- hsa-miR-335-5p
- hsa-miR-338-5p
- hsa-miR-362-3p
- hsa-miR-3714
- hsa-miR-381-3p
- hsa-miR-3910
- hsa-miR-4666a-3p
- hsa-miR-4691-5p
- hsa-miR-4707-5p
- hsa-miR-4766-5p
- hsa-miR-4779
- hsa-miR-4789-5p
- hsa-miR-4793-5p
- hsa-miR-495-3p
- hsa-miR-496
- hsa-miR-506-3p
- hsa-miR-5094
- hsa-miR-515-5p
- hsa-miR-5196-3p
- hsa-miR-519e-5p
- hsa-miR-524-5p
- hsa-miR-548o-3p
- hsa-miR-551b-5p
- hsa-miR-5691
- hsa-miR-5693
- hsa-miR-592
- hsa-miR-6750-5p
- hsa-miR-6781-5p
- hsa-miR-6792-3p
- hsa-miR-6797-5p
- hsa-miR-6805-3p
- hsa-miR-6822-5p
- hsa-miR-6884-3p
- hsa-miR-7106-5p
- hsa-miR-765
- hsa-miR-8485
- hsa-miR-98-3p
